Proximal hyperreflexia
Homo sapiens, Human Phenotype Ontology gene annotations

Hyperactive stretch reflexes of muscles that move proximal joints (elbow, knee).

Identifier: HP:0007054
Synonyms: Hyperreflexia proximally
Parent terms: is a Hyperreflexia
Child terms with annotated genes: Hyperactive patellar reflex (20)

Genes with this phenotype in their diseases (2):
- FLRT1 (fibronectin leucine rich transmembrane protein 1): Spastic paraplegia-optic atrophy-neuropathy syndrome (ORPHA:320406, frequent)
- KLC2 (kinesin light chain 2): Spastic paraplegia-optic atrophy-neuropathy syndrome (ORPHA:320406, frequent); spastic paraplegia, optic atropy, and neuropathy (OMIM:609541, 19/22)

Further genes annotated to more specific terms (20):
ALDH18A1, SACS, HARS1, ANO10, SDHAF1, SPTAN1, SDHD, IBA57, SDHA, ARL6IP1, TUBA4A, SDHB, MTPAP, PGM3, HEXB, ATP13A2, COX4I1, PNPLA6, SIGMAR1, NONO
